Organism: Homo sapiens
Source: miEAA, miRPathDB GO Biological process mature

microRNAs (10):
- hsa-miR-124-3p
- hsa-miR-199a-5p
- hsa-miR-203a-3p
- hsa-miR-205-5p
- hsa-miR-22-3p
- hsa-miR-329-5p
- hsa-miR-34a-5p
- hsa-miR-503-5p
- hsa-miR-615-3p
- hsa-miR-9-5p

microRNA set: receptor metabolic process
